positive regulation of Wnt signaling pathway
Xenopus tropicalis, Gene Ontology annotations

Any process that activates or increases the frequency, rate or extent of Wnt signal transduction.

Identifier: GO:0030177
Synonyms: positive regulation of frizzled signaling pathway; positive regulation of frizzled signalling pathway; positive regulation of Wnt receptor signaling pathway; positive regulation of Wnt receptor signalling pathway; positive regulation of Wnt-activated signaling pathway; up regulation of frizzled signaling pathway
Parent terms: is a positive regulation of signal transduction; is a regulation of Wnt signaling pathway
Regulates: positively regulates Wnt signaling pathway
Child terms with annotated genes: positive regulation of canonical Wnt signaling pathway (24); positive regulation of non-canonical Wnt signaling pathway (2)
Aspect: biological process
Evidence codes: IBA biological aspect of ancestor; IEA electronic annotation; ISS sequence or structural similarity

Genes annotated directly (4):
- zeb2 (zinc finger E-box binding homeobox 2): acts upstream of or within, IEA
- sulf1 (sulfatase 1): acts upstream of or within, IEA | involved in, IBA
- sulf2 (sulfatase 2): acts upstream of or within, IEA | involved in, IBA
- rspo1 (R-spondin 1): acts upstream of or within, IEA

Genes annotated directly: acts upstream of or within, ISS (4):
- ccdc134 (coiled-coil domain containing 134)
- hhex (hematopoietically expressed homeobox)
- tbx6 (T-box 6)
- zranb1 (zinc finger RANBP2-type containing 1)

Genes annotated directly: involved in, IBA (4):
atp6ap2, crbn, depdc1b, tmem132a

Further genes annotated to more specific terms (22):
- csnk1g1 (casein kinase 1 gamma 1)
- lgr4 (leucine-rich repeat containing G protein-coupled receptor 4)
- ppp2r3a (protein phosphatase 2 regulatory subunit B''alpha)
- plekha4 (pleckstrin homology domain containing, family A (phosphoinositide binding specific) member 4)
- csnk1e (casein kinase 1 epsilon)
- ubr5 (ubiquitin protein ligase E3 component n-recognin 5)
- rspo2 (R-spondin 2)
- adgra2 (adhesion G protein-coupled receptor A2)
- bambi (BMP and activin membrane-bound inhibitor)
- lgr5 (leucine-rich repeat containing G protein-coupled receptor 5)
- ppm1a (protein phosphatase, Mg2+/Mn2+ dependent 1A)
- ppm1b (protein phosphatase, Mg2+/Mn2+ dependent 1B)
- gpc3 (glypican 3)
- rnf146 (ring finger protein 146)
- csnk1g2 (casein kinase 1 gamma 2)
- lypd6 (LY6/PLAUR domain containing 6)
- gpc5 (glypican 5)
- csnk1g3 (casein kinase 1 gamma 3)
- daam2 (dishevelled associated activator of morphogenesis 2)
- rspo3 (R-spondin 3)
- caprin2 (caprin family member 2)
- LOC116407834
